# Gtr1-Gtr2 GTPase complex

Organism: Homo sapiens
Source: Gene Ontology annotations
Aspect: cellular component
Evidence codes: IBA biological aspect of ancestor; IEA electronic annotation; IPI physical interaction

A heterodimer GTPase complex. In S. cerevisiae, this complex contains Gtr1p and Gtr2p proteins.

Genes annotated directly (4):
- RRAGB (Ras related GTP binding B): part of, IPI PMID:11073942; IBA; IEA
- RRAGD (Ras related GTP binding D): part of, IPI PMID:11073942; IBA; IEA
- RRAGA (Ras related GTP binding A): part of, IPI PMID:11073942; IPI PMID:31601764; IBA; IEA
- RRAGC (Ras related GTP binding C): part of, IPI PMID:11073942; IPI PMID:31601764; IBA; IEA

Identifier: GO:1990131
Parent terms: is a GTPase complex
